# integument (part 1 of 2)

Organism: Homo sapiens
Source: Harmonizome dataset TISSUES Curated Tissue Protein Expression Evidence Scores
Set type: tissue
Association: protein-tissue associations by integrating evidence from manual literature curation
Measurement: association by literature curation

Something that covers or encloses; especially: an enveloping layer (as a skin, membrane, or husk) of an organism or one of its parts. (BRENDA Tissue and Enzyme Source Ontology, BTO_0000634)

Genes (3654):
GTF2B, STC2, GFOD2, UBE2Z, LCN1, SF3B4, PHF19, SUMO1, NF2, FTH1, AHCYL2, TP53I3, NPR3, EYA2, SMIM15, SAMD9, AHNAK2, CINP, TPTE, TLR2, ZNF136, EPS8L1, MAP1LC3B, FAP, TMEM35A,
RPRD1B, MIF, MTARC2, BMP1, SRC, ENPP3, MGST1, POLI, PGK1, RHOF, BNIP3L, KMT2A, GPAA1, CLYBL, UBAC1, VPS13C, MARCHF2, OR51E2, FCRLB, NEIL3, GADD45GIP1, PPP1R8, RNF31, PSAP, TMEM170A,
OTOGL, HUWE1, TXNDC17, IGHMBP2, ARPC3, SLC38A12, TRIP10, SAXO6, HHLA2, ZNHIT6, IDH3G, KRT80, SFXN4, TMEM161A, EPHX1, GALNT10, PPP1R18, STK11IP, CXCL9, BLTP1, TLR5, LSM4, RANBP1, GTF2E2, GATAD2A,
BDH2, FAM76B, KRTAP19-5, HNRNPA1L2, UBXN1, RASSF6, HERC3, RBM5, RALGAPB, GRB14, POTED, RIPK2, IVL, ABI1, RPL35, STEAP3, OGA, SCYL2, MON2, ZNF426, CD164, CTSB, SPHK2, ATIC, VEPH1,
FIBP, HNRNPA1, PCYOX1, XAF1, SIAH1, FBLIM1, SEC31A, ELP3, USP48, MIOS, RPP30, USP19, JTB, MED22, NUDT6, ZNF503, DSTYK, RPL21, S100A11, ATG4A, SYCP1, OR2C3, IFI27L2, DNAJC16, ERLIN2,
SERPINE2, RAB5A, IQCB1, RPL7, HSP90AA1, GIT1, HSPB6, RAB5B, DNAJB12, FOCAD, NDUFC1, EIF2AK4, RABEP2, YIPF2, ZFYVE1, TGOLN2, ABHD2, CLASRP, DRG1, CNOT2, QTGAL, KLHL7, SAR1A, AR, RANBP6,
HUNK, RB1, ZNF598, LARP1, SOX12, EYA4, VAT1, PSORS1C2, TMEM64, ANKLE2, KRT2, GPR137B, KRTAP10-2, ARL4A, ADCK5, CCDC77, TRPC4AP, ACSBG1, LHFPL6, TENT5A, ACTG1, NDUFB9, PLTP, PSMA1, ANKIB1,
TECR, TYR, INKA1, EIF6, MLLT6, PDIA3, SUPT4H1, CLDN20, LGALS7, TRIM45, YPEL3, SIL1, OXA1L, KRTAP19-1, ELP5, TRPM4, TAOK2, UBE3B, MAPK8IP1, SH2B1, ACTR3B, MBD1, CTBP2, ASRGL1, PFDN2,
STARD13, EEF1B2, KRTAP19-4, RNF4, C1orf174, IFT88, ZNF513, RSRC1, NCOA4, BAG6, ZNF814, PSAPL1, BIRC5, GALNT6, SDR16C5, H1-2, USP31, DERA, TMEM139, RUSF1, KRTAP10-8, FCGBP, RRM1, PDSS1, KPLCE,
ZKSCAN1, UPP1, PSMC1, ALOX12B, JMJD6, LIG4, FBXL12, PHLDA3, NOTCH1, SLC2A1, MYSM1, ABCF3, CALML5, PSRC1, RNF186, NCAPG2, GUF1, PPP1R14C, SEPTIN11, ZC3HAV1, GLUD2, INSIG1, PCBP1, APOD, PCIF1,
TERF2, ACTL6A, KRTAP22-1, MUC6, TMEM182, NOX5, HIGD1A, PUSL1, PAXIP1, TFAP2C, FAM24B, KISS1, LBR, ZNF154, CDC37L1, MUC17, POT1, PPAN, GFUS, SHPK, ISYNA1, PICK1, ATAD3A, ODAPH, GALC,
ERMP1, TMEM126A, ECM1, GNS, MRGBP, CDH26, SSX2, HOXA1, GTF3C5, DCAF10, VIM, HDDC2, RFX7, PAEP, INO80D, LYPD3, PCDHGC3, UBXN4, EXOSC2, HERC6, TMEM39A, SKIL, ASPRV1, ATP6V1G1, ZNF345,
FAM169A, PRPF3, KLK7, DNAH9, BAP1, DDX39B, LCP1, TESC, FAM13B, PPP1R2, RDH11, BCAT2, BDKRB1, CHRNA6, POGLUT2, HDAC10, CANT1, WNT7B, KIF20A, KLHL21, COX7B2, PYGL, CROT, CNIH1, MPZ,
RNF20, RGS12, ZNF397, MAP7D3, NAA15, TAF3, COL28A1, AFF4, SPECC1, SART3, SULT1A1, GLIPR2, ARF3, PSMD7, ST3GAL5, USP54, WDR83OS, COL5A2, KRAS, MESD, TNKS2, LDHB, YKT6, PNN, TSC22D3,
RAB30, CEP170B, GNG7, PPT2, TNFRSF14, BCR, MYH7B, TUBB4B, LRIF1, TFPT, MAGEA1, ZNF30, CXCL14, UMPS, TCERG1, ZNF385D, MIR1244-1, EPAS1, S100A8, CES4A, CHD7, HAGHL, ZNF385A, MUL1, GJB6,
DNAJA3, KRTCAP3, CCT8, SLC39A2, TACC3, B3GALT1, ATL1, SEPSECS, SPRR2B, CREB3L4, CCDC167, ALDH16A1, SLC71A2, SAP18, SEPTIN9, KLC4, KRTAP24-1, MYH4, HNRNPL, COLEC11, EBNA1BP2, PFKP, SENP3, CASP8AP2, MMP13,
ETNK2, HMG20B, RAB7A, BMX, NOB1, SLC13A4, P2RY2, KRTAP10-6, METTL4, NABP2, KIF15, STK4, RNF144B, MOV10, MAPK9, BIRC7, PLAAT3, PON3, TSC22D4, MSANTD4, ARL1, OVCA2, TRA2B, PRAME, PEX26,
IGF2BP3, GOLPH3, WDR12, MIA2, DUS2, ZNF740, ZBTB3, NCLN, IFT46, PSEN1, INTS7, MIEF2, ZBTB7A, TOR3A, NPTN, FRMD6, METTL17, DCT, ATOH8, SSX5, KPNA1, CAPN3, DPP9, TCHHL1, SPCS2,
RMI1, TRA2A, SPRR2E, DSG4, PKD1L2, ASAP3, SLC38A4, COG1, CDKN2B, TBXA2R, HENMT1, OGFR, MTMR10, TAF7, ZNF211, TEAD4, PTGDS, KRTAP9-9, SSR3, KRTAP5-3, KLF15, CPT2, YWHAH, PPP1R3B, MUM1,
SYTL4, FOLH1, EXOC1, UAP1L1, SNRNP48, DNAJC14, DOCK5, USP7, DCAF8, KCNC3, DPH3, CWC22, ATP2C1, P2RX2, RPL14, COPS7A, RPA1, PUS7L, IRF4, RPS19, CTSF, RMI2, FASTK, ADD2, NBPF15,
KRT40, RASD2, COA7, SLC10A7, ST6GAL1, MIDEAS, NUCLEOLIN, DNAJB6, SLC2A12, ALG11, KCNA5, SERPINB8, ZNF626, PLA2G2A, SLC35B4, CFAP45, DNAJC11, SLC17A9, WDFY1, RORA, FAM13A, TUBA1B, NICN1, ZBTB7B, ADRA1A,
LGTN, RNGTT, MGAM, UQCRQ, VCAM1, UQCC5, CFLAR, BMS1, DHRS9, APOL3, RAE1, HNRNPH1, GPR137C, SIRPA, KRTAP4-1, CAVIN3, MSMB, ZNF621, KRTAP3-2, RIDA, PGAM2, LMO4, FOSL1, OCA2, CD63,
GSTCD, DUSP6, ARMCX2, KRT38, EDC4, MAML2, RAB38, SUCLA2, ASCL4, MOAP1, FHOD1, C18orf54, SPANXC, ATF5, LGALS3, HSD17B13, HLA-E, HARS2, ILDR1, ST14, RAB35, HAS3, INTS1, ZFYVE21, LGALS1,
FERMT1, VDR, NIP7, ZNF574, PIAS3, SYNCRIP, RPGRIP1L, BICD2, CAD, WDR33, C9orf78, KLK5, PSMD6, PGM2, TP53, MTREX, HSPA8, BMAL2, PRRC2C, P3H1, DDX21, MGAT4B, KCNAB2, ARID5A, CDSN,
MLPH, CDC40, APOO, CHCHD3, EIF2AK1, CNPY2, RIPK1, LCE6A, TFDP3, HTATIP2, PARVB, ANXA13, PPM1G, SIRPB1, CREB3L3, BLID, NAMPT, ZNF608, ZNF350, WIPF1, ADAM8, RARRES2, MTG1, DMAP1, ZNF655,
EXOSC3, NCOA1, SLC20A1, IDH1, DDB2, PHB2, NOTCH2, PIP, ZMYM6, THBS1, WRAP73, ING1, ATP6V1F, HDHD5, UGP2, CSGALNACT2, XRCC6, IFIT1, UBE2D1, ENTPD3, IDH2, AQP1, CASZ1, STAP2, ITGB5,
SCARB1, ARHGEF10, LIPM, SCARF1, AFAP1L1, PAFAH2, ATG5, ZNF692, MKS1, COA1, SLC9A8, IGF1R, SCRN2, ZDHHC11, VPS4A, NAV2, CASC3, FBXO11, ZW10, LIMK2, YWHAG, CAPN10, COL1A1, PDCD10, SPINK6,
SPRR2D, ARHGAP44, CAPG, LPAR6, ZNF292, HERPUD1, DCAF11, KDM1A, ZNF485, MET, FAM89B, TPR, UBXN6, LCK, CEMIP, SCIN, TYRP1, LY6G6C, AGGF1, CPT1C, SAMTOR, MKLN1, IL15, DNMT3A, NUDT13,
CLCN6, RPS28, CDH5, NR4A1, AKAP12, SRPX, ZNF610, NUP35, TMEM14C, CHD9, CDCA8, MAGEC2, KCNJ2, MSMP, SNRPD2, VCPIP1, SMN1, PABPN1, MPPE1, ZNF664, SAT1, ENTREP2, ARMC7, NELFCD, A4GALT,
KRT84, FASTKD2, FLNB, OAS3, TOMM70, NUPR1, RTP4, HAUS4, PSD3, CYP4F22, PRPF40B, TMEM45A, CARM1, PDGFC, UBA2, FOXP4, DDX19B, CRISPLD2, AZI2, TSPAN3, SNRNP200, CD68, BICD1, KRTAP20-1, FAM111A,
ABCA10, LRCH4, SLC2A4RG, PIAS4, ATP13A1, TMEM214, PLEKHF2, B9D1, NUP93, LRRC47, RAB6B, SLC25A10, TMEM63B, MGAT5B, ZNF43, HEATR6, DDOST, PRDX1, MLST8, TRMT1, FOXA3, TYMS, COX5B, EXOSC10, ZFAT,
DGAT2L6, DCTN6, ELN, VARS1, DSC2, OTUD4, IARS2, CHD2, GNG2, ZBTB8A, ZBTB2, LUC7L2, PARS2, NIN, KCNN4, COL7A1, POLR1G, CENPM, SLC22A9, TUBG1, SUSD2, NBL1, HMCN1, CLCN7, DNAJB5,
ZNF705B, AGPAT2, ZKSCAN2, FBN2, SCAMP2, ADD3, CLDN2, NPIPB3, TCEAL3, MYO1B, NFIB, TMEM263, KRTAP2-1, SNAPC1, CHRNA7, CHD1L, ALDH6A1, RC3H2, HPS6, LAMC1, FZD6, HJURP, PSMC4, LGALS8, MRPL28,
AMPD3, DNAJC7, STXBP1, REV1, MYO7A, MMP2, YIPF3, PDE4D, RIOK2, PIP4P2, SRP14, PPY, ARF6, ITGA7, UBE2Q2, GABPB1, FLAD1, VMA12, FKBP3, GLT8D2, COPG1, PADI3, COL4A2, NBN, ARHGEF5,
GPATCH8, ST7, POLR2D, PABPC4, CXXC1, FANCI, PRMT8, IGF2BP2, GLYCTK, WLS, IWS1, SCAPER, AMOTL1, KCNJ6, MYL2, MST1R, C1orf56, SLC2A5, CAMTA1, PADI1, ZNF274, RPS3, ATP6V0A1, DENND5A, BAG1,
ERN1, SLC7A8, GPHRA, KRTAP27-1, NSUN3, URI1, RNASEK, ZC3H8, IL38, MID1, CHAMP1, ZFPM2, CBR4, CARMIL1, TRPS1, GNG12, PARD3B, AP3M1, ANGPTL4, CAPZA2, GFM2, FKBP4, DGAT2, ABHD10, RBM12,
GNB1, TMEM106B, ANXA7, ZNF577, ARL14, WWP1, COX16, LUM, KRTAP5-5, NTMT1, ZNF142, CEACAM1, TRAPPC9, SCN5A, NAGLU, SLC25A29, SLC33A1, USP39, RLIM, LDB3, ZNF786, ANAPC11, ATXN2L, SRM, PTOV1,
IGFBP1, ARPC1A, RNF8, TPM1, ASPM, KLK11, PEMT, G3BP1, DDR1, RSU1, VANGL1, TMEM11, FOXE1, ZNF134, CDCA4, CD34, EIF3K, PPP4C, ITFG1, ACTB, USPL1, LRRC59, FBXW5, TACO1, C1orf159,
GAPT, GRIPAP1, ASPH, NRIP1, NOP58, SOX11, P4HB, MTX3, NT5DC3, TUSC3, ZFHX3, PHLDB2, JOSD1, MSH5, HLA-DQB2, ACP5, HAUS6, CREBL2, EFCAB7, GHITM, MAPK7, ERBB4, OTUD7B, RAB27B, P3H4,
TBC1D9B, STX19, FAM120C, ATP1A1, SLFN11, RUSC1, VDAC1, PPP6R2, OTUB1, UIMC1, CRTC3, PPAN-P2RY11, PIK3C2G, SPATA20, BRF1, COX17, ENTR1, TCF7, ACBD4, LCP2, KIAA1217, XPO6, RNF111, MRPL1, LRRFIP2,
PIGG, EDEM2, GJB4, PGPEP1, MED6, PM20D1, TSR2, S100A1, PHLDA2, IL1RAP, COQ2, CCNE2, MCM10, BGN, SLCO2A1, SNAPC3, NR4A2, GNPDA2, CHRFAM7A, PMEL, KRTAP21-2, SNX9, LTV1, SCAF11, NME4,
CHIC2, GIMAP6, PDE9A, RAC1, AATF, UBE2E2, IDI1, TIMP3, TFAP2A, PDCD4, BNC1, SIRT5, NOX1, EDARADD, ELMO2, IL17RE, GANAB, MTUS1, ADHFE1, VASP, URGCP, MAPKAPK3, BCL2A1, MCAM, PLCXD3,
CLCN3, CCN3, SURF1, TJAP1, SPRR1A, ANXA5, CCNL2, CUL3, MTHFD1, NEK2, SERPINB13, MRPL10, KRTAP1-5, KRTAP2-2, IDS, DNAJC5, RHOT2, RAVER2, PAG1, CYP2J2, WNK1, SLC1A4, SECISBP2L, CCZ1B, TGFB3,
IFI6, KRTAP9-3, CEP104, RPS19BP1, HNRNPK, EPHX2, PHF11, OGFOD3, LIAS, PDLIM5, COMT, MTRF1L, SESN2, TFF1, SNAPC2, CLIP3, AMDHD1, CEBPB, RHOA, CUL1, ATP2C2, MEAK7, EXD3, TCAP, FARP1,
NXPE2, BIN3, VPS4B, TFDP2, OCIAD2, IRF2, KHDRBS3, CSPG4, KRT6C, CEP70, GAST, ADPRS, CTSD, RPL29, HGD, CALR, EMC9, USB1, PKP1, RAB23, ST8SIA1, FEM1A, WDHD1, PCCB, LAMTOR5,
KRTAP6-3, POLR2B, ZNF510, FGFR3, FAM162A, LAMTOR1, CELA2A, RPL28, CALML3, GPATCH4, HOXB7, HR, PPT1, ITGB1, DNAH10, RAB4A, TRAK2, HSD17B14, TMEM69, PRSS1, AKAP14, GCLC, NAB2, SP110, MPHOSPH10,
KRTAP5-4, MRPS35, ZNF644, TP73, MAD2L1, PEDS1-UBE2V1, TPRA1, C1orf116, PEX1, PDK1, FIGNL1, CA9, KRT10, ARL6IP5, PYCARD, SMS, SPINK5, P4HA3, SNX4, MAP7D1, CBFA2T3, MAGED2, DEFB1, SEC11A, CLDN5,
EPHA3, TUFT1, IL13RA2, LMBRD2, SYNGR2, THAP4, NAIF1, GSTO2, PPAT, BLTP2, BAZ2B, SCNN1A, SEL1L2, RNF115, SKIC3, ACADS, ITGB6, ANK3, SRSF7, MBP, ABHD17AP1, PPP1CB, ORMDL2, PYGB, GPR143,
EPHB2, AP1AR, ANLN, FLOT1, CTSK, LXN, MSRB1, HHAT, COPRS, S100A7A, TNFRSF25, TOMM6, SARNP, TPX2, GZF1, KRT75, KRT6B, UTP25, NREP, RAB25, KRT31, POM121, KRTAP10-1, BTG1, TFR2,
MAGEA2B, HSD17B2, PUS10, AURKAIP1, FOXH1, TFRC, LYNX1, ZNF703, UBE2Q1, SMIM7, LOX, CIDEB, NDUFA13, ZPR1, TPD52, POLH, HSD17B7, TMEM184B, GINS1, EXTL1, KLHDC2, RBPMS2, HSPD1, ATP6AP2, CERS2,
ATP6V1B2, MELTF, FAM174C, FMO4, BRD8, KRT83, ECE1, ATP1B2, STXBP6, LASP1, TMCC1, CALU, SLC25A15, ZYX, SLC25A3, PNPLA5, KRTAP21-1, MPZL2, ATG2A, ATP6V1C1, FADD, PROCR, MRPL22, CHMP4A, TRMT2B,
SF3A3, KRTAP13-1, ZNF394, PYROXD1, SPINK9, OGDH, UBB, GBP3, LZTR1, CEP290, CTRB1, PSMB3, RAB27A, COL11A2, BARD1, FGGY, KRTAP12-4, ENO1, PTEN, DDX6, ACIN1, TRIM44, TAPBPL, ALKBH5, GAL3ST1,
IL11, CPN2, HIVEP2, PPHLN1, GFOD1, C1R, MYL12A, CBY1, ARHGAP27, SYAP1, RHBDL2, TMEM192, ADAMTSL1, C19orf12, NDRG1, TSR1, TIMM9, TMED9, MICAL1, VWF, ESR2, DACT3, LRP11, ARHGDIA, TTC38,
KCNMB2, ETAA1, BCDIN3D, TMED4, MAP3K8, NEDD4L, DEAF1, ITGA2, ATP6V1G2, HSD3B1, RIC8A, PSMA6, APEX1, MELK, SLC39A9, PMPCA, TIMP2, OTULIN, MICAL2, PDZRN3, GLS2, CENPF, EPS8L2, HDAC3, SMIM14,
RET, NTAN1, ASH1L, SP8, FOS, WARS1, SNX11, BRD4, TUBA3C, TACC2, NRG1, MED15, EIF1AD, COG6, ZNF419, TRIM26, TMEM260, SLC25A35, SMYD3, BMPR2, PDIA6, INSR, SAMM50, MFSD2A, HIF1A,
CMC1, IMMT, HERPUD2, PPIP5K1, GPATCH3, NABP1, NUP62, CNP, PCSK2, SPRR3, RANBP9, CNOT10, AVPR2, PLEKHA4, PAN3, SGPL1, TMEM176A, FADS1, TCF4, KPNA7, ALDH3A2, IL9R, NDOR1, MANEAL, RLN2,
GP1BA, TMEM171, PERP, B3GALT5, KRTAP4-12, RPS25, TBX3, PARD3, FOXJ2, TNFAIP1, ZBTB46, C11orf24, TMEM204, ZG16, CASP7, USH1C, PEX19, ZNF141, TADA3, CDCA2, SERPINA3, SAFB, SLC12A8, MED31, KRT73,
DENND3, ABHD5, NXF2, SRP68, ACSS2, RNF43, TMEM44, WFDC5, VIRMA, RHOC, CRLS1, DPP4, CENPE, CBLC, BID, SLC9A4, EIF3D, TMPRSS4, HNRNPC, OSGEP, PREX1, HCK, FXYD3, RPP25, NAA25,
TRMT112, UBE2S, NOL9, VRK3, KLK13, GLRX3, SNX33, SOCS6, UGCG, AGPAT3, KRT74, STARD7, YLPM1, TEAD2, TUBA1A, NIPAL3, PPM1M, ADAM9, POU5F1B, KRTAP19-6, CHST1, PNPT1, P2RY12, ABHD17B, MRPS26,
UHMK1, EMCN, SLC39A7, TEX264, KRT1, DGKD, GOLGA3, TMPRSS2, TMEM79, DIP2A, KRTAP5-1, HNRNPU, MC1R, TAPBP, CAV2, NUGGC, ING2, LRRTM3, KRTAP19-8, LYSET, CHGA, ARMC6, RHNO1, PTAR1, MFSD11,
G6PC3, SPINT2, PLEKHM3, NKX3-1, PRSS8, ADRA1D, CDCA7L, SLC25A20, CNFN, TPM2, RPL9, ENGASE, CPQ, RCAN3, CERS6, CSTF3, CALD1, NOL4L, COL6A5, PI4K2A, KRTAP10-10, ABCG2, IL36RN, CNKSR1, RNPS1,
THRSP, AGPAT1, LCE3D, AZGP1, ELOVL3, RHOQ, UVSSA, CCDC80, YIPF5, SEC61G, PTPDC1, ACSS3, ZNF143, STOM, CARS2, LMBR1, CAPZA1, KRTAP4-8, NPM3, GALT, COL4A3, SRSF1, MFSD1, OR51E1, CRTC1,
NRP1, FXR2, UBLCP1, CARMIL2, MYLK, GATA2, BCHE, NMT1, EPCAM, AKAP9, NENF, HAUS3, NOG, MUCL1, TOR4A, LIPK, DDX27, ZNF770, CTSE, COL3A1, DDX52, RAB5C, GPC4, AGBL1, C14orf93,
ZBTB35, RPN1, TYW2, PPA2, VPS35, TFIP11, RAB13, DNM1L, NOL6, DEFB4A, CYBRD1, OSBPL10, ANTXR1, VPS45, KRTAP2-3, FAXC, ASB9, SPHK1, GIT2, HMMR, RPS27, NUDT16L1, NIBAN1, GRTP1, LONRF1,
HSPA1A, ZNF45, SLC48A1, TBC1D17, TWF1, PRDM10, RPS20, KRABD2, DGAT1, EIF2B3, HEXIM2, KIAA0586, ARHGEF26, PDE11A, CBFA2T2, RPL13A, STRA6, RRP7A, HTR1A, DGCR8, MSL3, TMEM33, SFRP4, FANCF, FBXO30,
ZBTB20, ICAM2, GEMIN8, PLCH2, TNC, KRTAP5-8, TMED10, ACAD10, ERAP2, NACA, CPEB1, CAMK2B, QKI, DISP1, HPF1, CYP4Z1, MKRN1, UCN2, ALG12, CDHR3, ARHGEF11, SLC41A2, PRPS2, DHX33, ELP6,
FLOT2, SNCG, NCKIPSD, TMEM254, DNAAF19, SMAD7, CCDC89, B3GAT3, CD99, SLC49A4, TGM4, ZBTB17, PRR7, STIP1, TUBB, PQBP1, SPRR2G, PSMB4, TSHR, FGF13, APTX, GCN1, PAX4, CCDC9, NSUN5,
BAGE2, DNAAF10, FCRLA, SH3BGRL3, RENBP, NXF2B, PARP9, RAB2B, ZSCAN18, RNF19A, MTMR14, KRT6A, CACTIN, TMEM134, INO80C, CDC42SE1, KRTAP10-9, FARS2, TFAM, SLC2A8, IER3, ASCC3, LETM1, RMND1, MYO5C,
CDH17, RCC2, SNX7, ABCB5, PGM1, PHIP, MVK, YRDC, SEPHS2, TRIM16, PPP1R11, PTPN14, FASTKD4, OSER1, NAA38, TM4SF20, KANSL2, KDELR2, KRTCAP2, MREG, AKR7A2, DSP, ZNF879, TMEM53, HSPB8,
GTF2H4, CHP2, EIF3A, PCDHB13, AP4B1, MICU1, PTN, SACS, FAM193B, CHD4, SPECC1L, IPCEF1, CHST12, BAX, RXFP4, RARB, AUNIP, NUP205, ZNF684, NUP188, GOT2, RAB18, RBBP6, GBA1, LMAN1,
CCT3, RPL8, PPP3CC, MATR3, S100A16, ABCA5, FUT6, PRAC1, AP4E1, PNISR, COQ3, IFITM3, GLRX5, JPT2, NTRK1, KRT16, CD47, MFSD12, VPS50, LPCAT3, LCE2B, NPPA, CYFIP1, MAPK8IP2, TCF7L2,
WDR55, IRX4, RBM28, TNFRSF10D, GTF3C3, NMT2, ZNF271P, RPS6, EREG, PLEKHG5, MED29, MAGEA11, MKRN2, COX7A2L, MED8, CTAG2, ENTPD4, CAPN2, NEK1, NSMCE4A, PON2, NONO, C10orf90, MRTFA, CCL23,
VPS54, SLC46A3, PKP4, ABL2, GCKR, TYRO3, EDEM1, SSX1, XKR8, DUSP23, ZNF561, BRAF, SNAPIN, SIKE1, MLLT10, ZNF266, FGFR1, RBCK1, PTP4A1, TRPM8, KRTAP22-2, EGFL8, MAGI3, CKS1B, WASHC3,
MTMR12, ZNF57, ITPKB, KRT79, FAHD2A, GGCT, CD274, KRT71, SPRR1B, TWNK, MYH11, ZDHHC7, MT1H, TMEM135, CBR1, MFAP1, MEOX2, NUDC, MSLN, TOMM40, KRT32, ZNF746, CXCL11, FNBP1L, DGKZ
